# regulation of transforming growth factor beta receptor signaling pathway (GO:0017015)

Organism: Drosophila melanogaster
Source: FlyEnrichr library GO Biological Process 2018
Set type: genes annotated to a Gene Ontology biological process

Genes (9):
- sax (saxophone)
- Snoo (Sno oncogene)
- CG10459 (uncharacterized protein)
- fuss (fussel)
- tsg (twisted gastrulation)
- tld (tolloid)
- brk (brinker)
- sog (short gastrulation)
- Dad (Daughters against dpp)
